Organism: Homo sapiens
Source: miEAA, miRWalk GO mature

microRNAs (45):
- hsa-miR-339-5p
- hsa-miR-423-3p
- hsa-miR-1268a
- hsa-miR-148b-3p
- hsa-miR-186-5p
- hsa-miR-24-3p
- hsa-miR-942-5p
- hsa-miR-27b-3p
- hsa-miR-26a-5p
- hsa-miR-93-5p
- hsa-miR-615-3p
- hsa-miR-125b-5p
- hsa-miR-149-5p
- hsa-miR-17-5p
- hsa-miR-769-3p
- hsa-miR-361-5p
- hsa-miR-877-3p
- hsa-miR-222-3p
- hsa-miR-320b
- hsa-let-7b-5p
- hsa-miR-326
- hsa-miR-2110
- hsa-miR-10a-3p
- hsa-miR-331-3p
- hsa-miR-93-3p
- hsa-miR-1303
- hsa-miR-33a-5p
- hsa-miR-18a-3p
- hsa-miR-744-5p
- hsa-miR-7-5p
- hsa-miR-10a-5p
- hsa-miR-92b-3p
- hsa-miR-197-3p
- hsa-miR-324-3p
- hsa-miR-320a-3p
- hsa-miR-193b-3p
- hsa-miR-378a-3p
- hsa-miR-15a-5p
- hsa-miR-335-5p
- hsa-miR-218-5p
- hsa-miR-130b-5p
- hsa-miR-92a-3p
- hsa-miR-10b-5p
- hsa-miR-1229-3p
- hsa-miR-484

microRNA set: GO0031325 positive regulation of cellular metabolic process
